positive regulation of protein metabolic process (GO:0051247)
Mus musculus, miEAA, GO Annotations indirect mature

microRNAs (91):
- mmu-miR-101a-3p
- mmu-miR-30d-5p
- mmu-miR-301b-3p
- mmu-miR-669f-3p
- mmu-miR-214-3p
- mmu-miR-130a-3p
- mmu-miR-466e-3p
- mmu-miR-384-5p
- mmu-miR-200b-3p
- mmu-miR-30a-5p
- mmu-miR-30e-5p
- mmu-miR-466m-3p
- mmu-miR-466f-3p
- mmu-miR-19a-3p
- mmu-miR-20a-5p
- mmu-miR-7a-5p
- mmu-miR-152-3p
- mmu-miR-669k-3p
- mmu-miR-19b-3p
- mmu-miR-466q
- mmu-miR-3108-5p
- mmu-miR-203-3p
- mmu-miR-709
- mmu-miR-669i
- mmu-miR-129-5p
- mmu-miR-29b-2-5p
- mmu-miR-199a-3p
- mmu-miR-3572-3p
- mmu-miR-1960
- mmu-miR-448-3p
- mmu-miR-693-5p
- mmu-miR-181a-5p
- mmu-miR-375-3p
- mmu-miR-29b-1-5p
- mmu-miR-30b-5p
- mmu-miR-148b-3p
- mmu-miR-362-5p
- mmu-miR-10b-5p
- mmu-miR-15a-5p
- mmu-miR-149-5p
- mmu-miR-16-5p
- mmu-miR-669m-3p
- mmu-miR-135a-5p
- mmu-miR-466i-3p
- mmu-miR-503-5p
- mmu-miR-301a-3p
- mmu-miR-758-3p
- mmu-miR-1264-3p
- mmu-miR-145a-5p
- mmu-miR-467g
- mmu-miR-7b-5p
- mmu-miR-504-5p
- mmu-miR-669h-3p
- mmu-miR-675-3p
- mmu-miR-1941-5p
- mmu-miR-329-3p
- mmu-miR-182-5p
- mmu-miR-130b-3p
- mmu-miR-297b-3p
- mmu-miR-155-5p
- mmu-miR-669c-3p
- mmu-miR-541-5p
- mmu-miR-672-3p
- mmu-let-7b-5p
- mmu-miR-3065-5p
- mmu-miR-128-3p
- mmu-miR-181b-5p
- mmu-miR-17-5p
- mmu-miR-362-3p
- mmu-miR-511-3p
- mmu-miR-669j
- mmu-miR-466n-3p
- mmu-miR-30c-5p
- mmu-miR-342-5p
- mmu-miR-466o-3p
- mmu-miR-148a-3p
- mmu-miR-3089-5p
- mmu-miR-466l-3p
- mmu-miR-96-3p
- mmu-miR-466a-3p
- mmu-miR-467f
- mmu-miR-188-3p
- mmu-miR-3057-3p
- mmu-miR-1955-3p
- mmu-miR-466d-3p
- mmu-miR-1a-3p
- mmu-miR-150-5p
- mmu-miR-124-3p
- mmu-miR-106a-5p
- mmu-miR-143-3p
- mmu-miR-10a-5p
